Disease: mitochondrial DNA depletion syndrome 8A
Species: Xenopus laevis
Database: Alliance of Genome Resources disease annotations
Description: A mitochondrial DNA depletion syndrome that is characterized by neonatal hypotonia, lactic acidosis, and neurologic deterioration, and has material basis in autosomal recessive inheritance of homozygous or compound heterozygous mutation in the ribonucleotide reductase regulatory TP53 inducible subunit M2B gene on chromosome 8q22.
Identifier: DOID:0080127
Synonyms: mitochondrial DNA depletion syndrome 8A (encephalomyopathic type with renal tubulopathy); mitochondrial DNA depletion syndrome, encephalomyopathic form, with renal tubulopathy, autosomal recessive; mitochondrial myopathy with sensorimotor polyneuropathy, ophthalmoplegia, and pseudo-obstruction; mitochondrial neurogastrointestinal encephalopathy disease; mitochondrial neurogastrointestinal encephalopathy syndrome; MNGIE Disease
Parent terms: is a autosomal recessive disease; is a intestinal pseudo-obstruction; is a syndrome; is a mitochondrial encephalomyopathy; is a Mitochondrial DNA Depletion Syndrome, MNGIE Type
Evidence codes: IEA electronic annotation

Associated genes (1):
- rrm2b.S (ribonucleotide reductase M2 B (TP53 inducible) S homeolog): implicated via orthology, IEA based on RRM2B (Hsa)
